Gene list: Anisocytosis
Species: Homo sapiens
Database: Enrichr library DisGeNET
Set type: genes associated with a disease
Resource: https://www.disgenet.org

Genes (9):
ACTN1 CDAN1 CDIN1 GATA1 GLRX5 KIF23 TMPRSS6 TRNT1 UMPS
